SB-269970
Homo sapiens, DSigDB

Evidence: PubChem bioassay activity

Targets (1):
- EHMT2 (euchromatic histone lysine methyltransferase 2): Potency 25.1189 uM
